ZNF460 (zinc finger protein 460)
Homo sapiens, ChEA3 tissue library, osteoblast

Content: genes co-expressed with the factor in samples of this tissue

Co-expressed genes (300):
TAS2R9, RP11-410C4.2, H4C5, HLA-Z, H4C2, RP1-102G20.4, RP4-777G9.1, ELOBP4, RP11-666A8.11, RTL1, H2AC20, RAB37, CTB-159G17.4, ILF2P1, GPR22, AC007327.6, HSBP1P1, H4C4, RP13-461N9.2, RP11-176H8.1, SNRPGP18, H4C16, AC005086.3, STON2, CTD-2008O4.1,
SMG1P1, KCNJ13, H1-4, PLCG2, H4C6, ANKRD30BL, H2AC15, RP11-277I20.2, RPL36AP48, RIMBP3C, TRAJ5, H2BC3, GPR137C, AC074375.1, RP11-3K24.3, FAM204CP, RP11-272L13.4, PHB1P2, RP1-34B20.21, SLC25A47P1, RP3-453I5.2, PCNAP1, CHCHD4P5, RP11-307N16.6, RP11-5N19.3,
H2AC21, PRR13P1, MTRNR2L10, RP11-272L13.2, NFU1P2, TRAPPC2P2, DAOA, OR7E13P, AC004945.1, RP11-8L18.3, RPL17P17, RPS16P5, RP11-420B22.2, EML2, H4C3, MARK2P8, AC016549.1, BMS1P22, HLA-DPB2, SMG1P3, RP11-81B10.2, COX6CP15, H2AC7, H1-5, OMG,
APOBEC4, ZNF442, KRT18P31, OR52D1, SNX2P2, RP11-320P11.1, IPO8P1, RPS3AP42, AP000857.2, MTRNR2L8, RP11-351O1.4, LARP4P, POMK, PCDHGB8P, MTRNR2L1, UHRF2P1, RP11-397P13.6, HSPD1P11, OR3D1P, CCDC7, RPS26P5, RP11-201O14.1, AC083875.2, SUMO2P14, RP11-170N16.2,
MAPK9, TMEM14EP, KATNBL1P2, RP11-532F6.2, H2AC12, RP11-21M7.2, IGHV2-5, AC000367.1, RP11-631M6.3, DIP2C-AS1, AP000769.1, KLHL11, AIMP1P1, RP11-384L8.2, AC004076.9, CFL1P3, OR7E2P, ZNF805, IGKV1-5, RP11-1J11.1, KLHL24, H2BC4, CSPG4P11, APLF, LHFPL5,
RP11-453N18.1, GPR18, EVI2A, RP5-916O11.3, AL358113.1, TBCAP2, RBM15, SHOC1, EIF4E2P1, B3GAT1, CTC-527H23.1, H2AC4, TAS2R8, SLC1A6, VNN3P, MKRN5P, MTRNR2L13, LINGO3, CTD-2381F24.1, CTB-20D2.1, RPS20P15, ZNF557, RP1-27C22.1, AC093084.1, RPL3P6,
RP11-124L9.1, H2AC17, RPL18P10, SPATA31G1, RP11-525G12.1, KRT8P44, MRPL37P1, BLID, FMO3, RP11-144O23.22, PM20D1, RP11-2J18.1, TAS2R30, RPL9P16, RP11-393I2.2, IL7, H2AC19, H2BC13, RP11-505P4.5, RALGAPA1P1, TIGD1, KRT18P60, RP11-9J18.1, PPEF2, ZSWIM1,
CATSPERT, FNIP1, RPL26P9, ERVFRD-1, POU5F2, RP4-728D4.3, RP11-673D15.7, KRT18P12, ZNF490, RP11-108A14.2, GDAP2, RP11-157K17.5, DYNC2H1, RSU1P3, AC003989.4, RP11-454F8.2, HMGB1P23, TRIM17, H3C10, NIP7P3, DUTP7, AP004289.2, PCDHGB9P, RP11-17G11.1, RP11-193I22.2,
WDR86, TNPO1P1, ZBTB20, AP3B2, RP11-162A12.3, RP11-680L20.1, TBL1XR1, KIAA0825, TNRC6B, H2AC14, RP11-154D3.1, RP11-19G24.2, GS1-115G20.2, TCP11L2, RP11-767L7.1, SMG1P4, RP11-613M10.8, DNAJC19P8, RP11-687F6.4, BMP2KL, SRMP2, SMIM5, KCND2, BMS1P7, H3C3,
KRT8P46, NEK10, ZNF451, ANKRD36C, RP11-445J14.1, H2BC10, ZNF121, TAS2R46, OR10AA1P, RP11-486G15.1, RP11-467I20.4, MTRNR2L12, CEP295NL, PPP1R17, ZNF415P1, RP11-680G24.4, DNAH7, H2BC15, ANGPTL3, RP11-795J1.2, RLIMP1, PSAPL1, ACSM5, TRPS1, AMFR,
SLCO4C1, ZBED6, RP11-420K10.1, RP11-768G7.1, RP11-43D4.2, RP11-430H12.2, USP3, RELL1, OFD1P17, AP004290.1, RP11-506H20.2, AC069213.4, INSIG1, RNF169, POU5F1P5, RP11-226E21.4, FAM133CP, RP11-767L7.2, ANAPC10P1, RP11-16E23.4, IGHV4-34, RP11-98J23.1, AC092881.1, SLC35E2A, RPL12P20,
OR7E159P, DELEC1, RP11-484L7.2, RP11-288K12.1, ICA1L, LGR6, OR2A2, NXNL2, H2AC13, ENO1P3, GCSAML, VPS13C, CIAO2AP1, CTD-2339M3.1, AC096921.2, CTD-2146O16.1, HNRNPA1P68, RP11-71C5.2, PSMD10P1, PLLP, RPL21P23, BIRC6, RP11-1264N5.1, RP11-384A12.1, ZNF141
